# PD233249

Organism: Homo sapiens
Source: Probes & Drugs

Targets (12):
- ALDH1A1 (aldehyde dehydrogenase 1 family member A1): biochemical pActivity 4.55
- CASP1 (caspase 1): biochemical pActivity 5.4
- CASP7 (caspase 7): biochemical pActivity 5.3
- GAA (alpha glucosidase): biochemical pActivity 4.55
- GLA (galactosidase alpha): biochemical pActivity 4.45
- HPGD (15-hydroxyprostaglandin dehydrogenase): biochemical pActivity 4.7
- HSD17B10 (hydroxysteroid 17-beta dehydrogenase 10): biochemical pActivity 4.95
- IMPA1 (inositol monophosphatase 1): biochemical pActivity 5.4
- KDM4E (lysine demethylase 4E): biochemical pActivity 5.1
- LMNA (lamin A/C): biochemical pActivity 5.0
- M1AAP: biochemical pActivity 4.3
- MAPK1 (mitogen-activated protein kinase 1): biochemical pActivity 4.7
